Gene set: htr4
Organism: Homo sapiens
Source: Harmonizome dataset GeneRIF Biological Term Annotations
Set type: biological term
Association: gene-biological term associations from literature-supported statements describing functions of genes
Measurement: association by literature curation
5-hydroxytryptamine (serotonin) receptor 4, G protein-coupled. This gene is a member of the family of serotonin receptors, which are G protein coupled receptors that stimulate cAMP production in response to serotonin (5-hydroxytryptamine). The gene product is a glycosylated transmembrane protein that functions in both the peripheral and central nervous system to modulate the release of various neurotransmitters. Multiple transcript variants encoding proteins with distinct C-terminal sequences have been described. [provided by RefSeq, May 2010] (NCBI Entrez Gene Database, 3360)

Genes (7):
- ADAM19 (ADAM metallopeptidase domain 19)
- AGER (advanced glycosylation end-product specific receptor)
- GSTCD (glutathione S-transferase C-terminal domain containing)
- HTR4 (5-hydroxytryptamine receptor 4)
- SH3TC2 (SH3 domain and tetratricopeptide repeats 2)
- THSD4 (thrombospondin type 1 domain containing 4)
- TNS1 (tensin 1)
